cardiac chamber morphogenesis
Danio rerio, FishEnrichr library Phenotype GeneRIF Predicted zscore

Set type: genes predicted for the term from their co-expression with genes already linked to it

Genes (80):
actc2, akt2, alcama, angptl2b, aqp8a.1, asic4b, avpr1aa, bmp10, cav1, cav3, cdh2, cdon, cmlc1, col18a1a, cxcl12b, cyp17a1, dld, dtnba, dusp6, ednraa, efnb2b, ephb4a, fgf3, flncb, foxc1a,
gapdh, gas6, gata4, gata5, gata6, gpib, hsp90aa1.1, hspb11, hspb7, isl2a, jam3b, kcnh6a, lama5, lamb1a, lfng, lrrc39, mcamb, mef2ca, meox1, msrb3, mustn1b, myh10, mylk3, myo18ab, myod1,
neurog1, nkx2-5, nppa, nppb, plod1a, popdc2, ppp2r3a, rbm24a, rnf207b, rock2a, six1b, slit3, smad1, smyd1b, spns2, srgap2, styxl2, sulf1, tbx20, tbx5a, tgfb2, tmem88a, tnnt2a, trim63a, unc45b,
vclb, vdac2, wwtr1, yap1, zeb1b
